Organism: Bos taurus
Source: Gene Ontology annotations
Aspect: biological process
Evidence codes: IBA biological aspect of ancestor; IEA electronic annotation; ISS sequence or structural similarity

Genes annotated directly (10):
- BCL2 (BCL2 apoptosis regulator): involved in, ISS
- SLC25A4 (solute carrier family 25 member 4): involved in, ISS; IBA
- SPG7 (SPG7 matrix AAA peptidase subunit, paraplegin): involved in, IEA
- SLC25A31 (solute carrier family 25 member 31): involved in, IBA; IEA; ISS
- BAK1 (BCL2 antagonist/killer 1): involved in, IEA
- PMAIP1 (phorbol-12-myristate-13-acetate-induced protein 1): involved in, IEA
- PPIF (peptidylprolyl isomerase F): involved in, ISS; IEA
- A0A3Q1ME66: involved in, IBA
- SLC25A6 (solute carrier family 25 member 6): involved in, IBA
- SLC25A5 (solute carrier family 25 member 5): involved in, ISS; IBA

Further genes annotated to more specific terms (21):
- BNIP3 (BCL2 interacting protein 3)
- RHOT1 (ras homolog family member T1)
- SLC35F6 (solute carrier family 35 member F6)
- LOC615277 (acyl-coenzyme A thioesterase THEM4)
- THEM4 (thioesterase superfamily member 4)
- GSK3B (glycogen synthase kinase 3 beta)
- CKMT1A (creatine kinase, mitochondrial 1A)
- STPG1 (sperm tail PG-rich repeat containing 1)
- RHOT2 (ras homolog family member T2)
- ACAA2 (acetyl-CoA acyltransferase 2)
- TMEM14A (transmembrane protein 14A)
- BLOC1S2 (biogenesis of lysosomal organelles complex 1 subunit 2)
- MUL1 (mitochondrial E3 ubiquitin protein ligase 1)
- TMEM102 (transmembrane protein 102)
- ALKBH7 (alkB homolog 7)
- NAIF1 (nuclear apoptosis inducing factor 1)
- NOL3 (nucleolar protein 3)
- ATF2 (activating transcription factor 2)
- MPV17L
- LRRK2 (leucine rich repeat kinase 2)
- VDAC2 (voltage dependent anion channel 2)

GO term: regulation of mitochondrial membrane permeability
Any process that modulates the frequency, rate or extent of the passage or uptake of molecules by the mitochondrial membrane.
Identifier: GO:0046902
Synonyms: regulation of transport across mitochondrial membrane
Parent terms: is a regulation of membrane permeability
Child terms with annotated genes: positive regulation of mitochondrial membrane permeability (11); negative regulation of mitochondrial membrane permeability (8); regulation of mitochondrial outer membrane permeabilization involved in apoptotic signaling pathway (11); regulation of mitochondrial membrane permeability involved in apoptotic process (11); regulation of mitochondrial membrane permeability involved in programmed necrotic cell death (2)
